Organism: Mus musculus
Source: Alliance of Genome Resources disease annotations
Evidence codes: IEA electronic annotation

Associated genes (10):
- Drd2 (dopamine receptor D2): implicated via orthology, IEA based on DRD2 (Hsa)
- Arpc4 (actin related protein 2/3 complex, subunit 4): implicated via orthology, IEA based on ARPC4 (Hsa)
- Ankk1 (ankyrin repeat and kinase domain containing 1): implicated via orthology, IEA based on ANKK1 (Hsa)
- Gria2 (glutamate receptor, ionotropic, AMPA2 (alpha 2)): implicated via orthology, IEA based on GRIA2 (Hsa)
- Taf8 (TATA-box binding protein associated factor 8): implicated via orthology, IEA based on TAF8 (Hsa)
- Cct3 (chaperonin containing TCP1 subunit 3): implicated via orthology, IEA based on CCT3 (Hsa)
- Cacna1i (calcium channel, voltage-dependent, alpha 1I subunit): implicated via orthology, IEA based on CACNA1I (Hsa)
- Gabbr1 (gamma-aminobutyric acid type B receptor subunit 1): implicated via orthology, IEA based on GABBR1 (Hsa)
- Foxp2 (forkhead box P2): implicated via orthology, IEA based on FOXP2 (Hsa)
- Ube4a (ubiquitination factor E4A): implicated via orthology, IEA based on UBE4A (Hsa)

Further genes annotated to more specific terms (25):
- Cacna1c (calcium channel, voltage-dependent, L type, alpha 1C subunit)
- Chd3 (chromodomain helicase DNA binding protein 3)
- Cntnap2 (contactin associated protein-like 2)
- Dcdc2a (doublecortin domain containing 2a)
- Dclk1 (doublecortin-like kinase 1)
- Dclk2 (doublecortin-like kinase 2)
- Dhx30 (DExH-box helicase 30)
- Dnaaf4 (dynein axonemal assembly factor 4)
- Drd4 (dopamine receptor D4)
- Eef1d (eukaryotic translation elongation factor 1 delta)
- Fbxw7 (F-box and WD-40 domain protein 7)
- Foxp1 (forkhead box P1)
- Gamt (guanidinoacetate methyltransferase)
- Gon4l (gon-4 like)
- Med16 (mediator complex subunit 16)
- Nav3 (neuron navigator 3)
- Orai1 (ORAI calcium release-activated calcium modulator 1)
- Stim1 (stromal interaction molecule 1)
- Tanc1 (tetratricopeptide repeat, ankyrin repeat and coiled-coil containing 1)
- Tanc2 (tetratricopeptide repeat, ankyrin repeat and coiled-coil containing 2)
- Tiam1 (T cell lymphoma invasion and metastasis 1)
- Tiam2 (T cell lymphoma invasion and metastasis 2)
- Tm4sf20 (transmembrane 4 L six family member 20)
- Tnpo1 (transportin 1)
- Tnpo2 (transportin 2 (importin 3, karyopherin beta 2b))

Disease: language disorder
A communication disorder that involves the processing of linguistic information.
Identifier: DOID:93
Synonyms: acquired language disorder; acquired language disorders; language disorders
Parent terms: is a communication disorder
Child terms with annotated genes: neurodevelopmental disorder with variable motor and speech impairment (1); Li-Takada-Miyake syndrome (1); neurodevelopmental disorder with thin corpus callosum, hypotonia, and absent language (1); dyslexia (8); Language Development Disorders (16)
